nucleobase-containing small molecule catabolic process
Macaca mulatta, Gene Ontology annotations

The chemical reactions and pathways resulting in the breakdown of a nucleobase-containing small molecule: a nucleobase, a nucleoside, or a nucleotide.

Identifier: GO:0034656
Synonyms: nucleobase, nucleoside and nucleotide breakdown; nucleobase, nucleoside and nucleotide catabolism; nucleobase, nucleoside and nucleotide degradation
Parent terms: is a nucleobase-containing compound catabolic process; is a small molecule catabolic process; is a nucleobase-containing small molecule metabolic process
Child terms with annotated genes: nucleoside catabolic process (14)
Aspect: biological process
Evidence codes: IEA electronic annotation

Genes annotated directly (2):
- ENTPD4 (ectonucleoside triphosphate diphosphohydrolase 4): involved in, IEA
- ENTPD7 (ectonucleoside triphosphate diphosphohydrolase 7): involved in, IEA

Further genes annotated to more specific terms (14):
ADA ADA2 CDA DERA ENPP4 F7H566 GDA MAPDA NUDT1 PNP UPB1 UPP1 UPP2 XDH
